Organism: Homo sapiens
Source: Gene Ontology annotations
Aspect: molecular function
Evidence codes: EXP inferred from experiment; IDA direct assay; IEA electronic annotation

Genes annotated directly (5):
- PARP10 (poly(ADP-ribose) polymerase family member 10): enables, EXP PMID:25043379; IEA
- PARP11 (poly(ADP-ribose) polymerase family member 11): enables, EXP PMID:25043379; IEA
- PARP3 (poly(ADP-ribose) polymerase family member 3): enables, IDA PMID:25043379; IEA
- PARP16 (poly(ADP-ribose) polymerase family member 16): enables, IDA PMID:25043379; IEA
- SIRT6 (sirtuin 6): enables, EXP PMID:21680843; EXP PMID:27322069; EXP PMID:27568560; IEA

GO term: NAD+-protein-lysine ADP-ribosyltransferase activity
Catalysis of the reaction: L-lysyl-[protein] + NAD+ = H+ + N(6)-(ADP-D-ribosyl)-L-lysyl-[protein] + nicotinamide.
Identifier: GO:0140804
Parent terms: is a NAD+-protein mono-ADP-ribosyltransferase activity
